Organism: Homo sapiens
Source: MSigDB 2026.2.Hs, Human Phenotype Ontology

Members (121):
SEC61A1, VPS33A, BACH2, LRBA, MAP3K14, RFX5, CD40, POLD3, ATM, OTULIN, PTPRC, IL2RG, SPINK5, RNU6ATAC, LCK, SASH3, IGKC, REL, LIG1, MAN2B2, TNFRSF13B, SPPL2A, IVNS1ABP, NBN, TRMU,
BTK, KDM6A, PIK3CD, CTPS1, CD247, DOCK11, CD3D, FASLG, NFKB2, RAG1, IL21, IKBKG, MOGS, CD81, CD79B, TNFRSF11A, FNIP1, PRIM1, PIK3R1, SLC5A6, BLNK, IL6ST, SLC19A1, ICOS, CD3G,
CASP10, NAE1, AICDA, RNF168, SP110, RASGRP1, CXCR4, ATP6AP1, IFIH1, CNBP, SYK, IGHG2, TCN2, IRF2BP2, ITPR3, POLD1, SH2D1A, ERCC2, PIK3CG, CBLB, RNF113A, DCLRE1C, RNF31, ARHGEF1, JAK3,
FAS, SPI1, KMT2D, EXTL3, PSMB9, CR2, IRF4, TLR8, TOM1, MS4A1, RFXAP, CASP8, TOP2B, RAC2, UNG, TONSL, MGAT2, IKZF2, TCF3, NHEJ1, BLM, EPG5, ITK, B2M, TNFRSF13C,
NFKBIA, KNSTRN, CSNK2A1, RFXANK, XIAP, ADA, RAG2, CD19, ORAI1, ALG12, TYMS, ZBTB24, IL6R, TNFRSF9, STIM1, PMM2, SON, SH3KBP1, CD3E, CTLA4, CD40LG

Set: HP_DECREASED_CIRCULATING_IGG_CONCENTRATION
Decreased circulating IgG concentration. An abnormally decreased level of immunoglobulin G (IgG) in blood. [https://orcid.org/0000-0002-0736-9199]
Exact source: HP:0004315
